Gene list: BTB
Species: Caenorhabditis elegans
Database: WormEnrichr library Pfam Domains 2019
Set type: genes whose proteins contain a domain or belong to a family

Genes (16):
bath-36, bath-39, bath-15, cyk-7, btb-14, bath-43, bath-38, mel-26, kel-8, bath-47, bath-45, bath-42, kel-10, bath-34, bath-41, bath-40
